# Naive T(Th0) cell, Lymph

Organism: Homo sapiens
Source: CellMarker 2.0
Tissue: Lymph
Condition: normal

Marker genes (2):
- CD27 (CD27 molecule): experiment (PMID 31996465)
- CCR7 (C-C motif chemokine receptor 7): experiment (PMID 31996465)

Cell Ontology: CL:0000898
Papers: Different human resting memory CD4 + T cell subsets show similar low inducibility of latent HIV-2 proviruses. Science translational medicine 2020 (PMID 31996465)
